# T cell, allen brain

Organism: Homo sapiens
Source: Human Reference Atlas ASCT+B tables
Organ: allen brain
References: Siletti, Kimberly et al. 2022. "Transcriptomic diversity of cell types across the adult human brain." bioRxiv. https://doi.org/10.1101/2022.10.12.511898; https://doi.org/10.1101/2022.10.12.511898

Gene markers (2):
- CD2 (CD2 molecule)
- THEMIS (thymocyte selection associated)

Located in: brain
